Decreased mean corpuscular hemoglobin concentration
Homo sapiens, Human Phenotype Ontology gene annotations

A reduction from the normal range of the average amount of hemoglobin per red blood cell (27 to 31 picograms/cell). A reduced mean corpuscular hemoglobin (MCH) may indicate a hypochromic anemia, but the MCH may be normal if both the total hemoglobin and the red blood cell count are reduced.

Identifier: HP:0025547
Synonyms: Decreased MCH; Decreased MCHC; Decreased mean corpuscular haemoglobin; Decreased mean corpuscular haemoglobin concentration; Decreased mean corpuscular Hb concentration
Parent terms: is a Abnormal mean corpuscular hemoglobin concentration

Genes with this phenotype in their diseases (8):
- CFH (complement factor H): HELLP syndrome (ORPHA:244242, occasional)
- COPZ1 (coat protein complex I subunit zeta 1): severe congenital neutropenia 12 (OMIM:621439, 1/1)
- RHAG (Rh associated glycoprotein): Overhydrated hereditary stomatocytosis (ORPHA:3203, very frequent)
- CFI (complement factor I): HELLP syndrome (ORPHA:244242, occasional)
- HELLPAR (HELLP associated long non-coding RNA): HELLP syndrome (ORPHA:244242, occasional)
- CD46 (CD46 molecule): HELLP syndrome (ORPHA:244242, occasional)
- HBB (hemoglobin subunit beta): Hemoglobin D disease (ORPHA:90039, frequent); dominant beta-thalassemia (OMIM:603902, 1/1); Unstable beta globin chain variant disease (ORPHA:231226, frequent); 1 more
- KLF1 (KLF transcription factor 1): congenital dyserythropoietic anemia type IVb (OMIM:620969, 3/3)
